# regulation of intrinsic apoptotic signaling pathway

Organism: Homo sapiens
Source: Harmonizome dataset GO Biological Process Annotations 2023
Set type: biological process
Association: gene-biological process associations from curated gene annotations
Measurement: association by literature curation

Any process that modulates the frequency, rate or extent of intrinsic apoptotic signaling pathway. (Gene Ontology, GO_2001242)

Genes (49):
- DDIT3 (DNA damage inducible transcript 3)
- EIF2AK3 (eukaryotic translation initiation factor 2 alpha kinase 3)
- BBC3 (BCL2 binding component 3)
- BCL2 (BCL2 apoptosis regulator)
- FIS1 (fission, mitochondrial 1)
- BCAP31 (B cell receptor associated protein 31)
- LCK (LCK proto-oncogene, Src family tyrosine kinase)
- BCL2L2 (BCL2 like 2)
- BOK (BCL2 family apoptosis regulator BOK)
- NKX3-1 (NK3 homeobox 1)
- PLAUR (plasminogen activator, urokinase receptor)
- PTPMT1 (protein tyrosine phosphatase mitochondrial 1)
- PYCARD (PYD and CARD domain containing)
- NHERF1 (NHERF family PDZ scaffold protein 1)
- SIAH1 (siah E3 ubiquitin protein ligase 1)
- BCL2L1 (BCL2 like 1)
- NOC2L (NOC2 like nucleolar associated transcriptional repressor)
- PPIF (peptidylprolyl isomerase F)
- NUPR1 (nuclear protein 1, transcriptional regulator)
- PLEKHF1 (pleckstrin homology and FYVE domain containing 1)
- CYLD (CYLD lysine 63 deubiquitinase)
- BAX (BCL2 associated X, apoptosis regulator)
- SRC (SRC proto-oncogene, non-receptor tyrosine kinase)
- SEPTIN4 (septin 4)
- PMAIP1 (phorbol-12-myristate-13-acetate-induced protein 1)
- NOL3 (nucleolar protein 3)
- S100A9 (S100 calcium binding protein A9)
- PINK1 (PTEN induced kinase 1)
- MMP9 (matrix metallopeptidase 9)
- DAPK2 (death associated protein kinase 2)
- S100A8 (S100 calcium binding protein A8)
- BCLAF1 (BCL2 associated transcription factor 1)
- P4HB (prolyl 4-hydroxylase subunit beta)
- SGMS1 (sphingomyelin synthase 1)
- UBQLN1 (ubiquilin 1)
- STYXL1 (serine/threonine/tyrosine interacting like 1)
- NDUFA13 (NADH:ubiquinone oxidoreductase subunit A13)
- RTKN2 (rhotekin 2)
- BID (BH3 interacting domain death agonist)
- TP53 (tumor protein p53)
- DDX3X (DEAD-box helicase 3 X-linked)
- HERPUD1 (homocysteine inducible ER protein with ubiquitin like domain 1)
- RACK1 (receptor for activated C kinase 1)
- GSDME (gasdermin E)
- DNM1L (dynamin 1L)
- BECN1 (beclin 1)
- NDUFS3 (NADH:ubiquinone oxidoreductase core subunit S3)
- URI1 (URI1 prefoldin like chaperone)
- CAV1 (caveolin 1)

Link: http://amigo.geneontology.org/amigo/term/GO_2001242
